Organism: Homo sapiens
Source: Enrichr
Each entry lists genes mapped to variants associated with a trait.

## Fluid intelligence test pt8 5012
Genes: TET2, MAGEC2, NAV3, MTRFR

## Fractured arm 6151 6
Genes: VAPB, RAPGEF2, INHBA

## Fractured wrist 6151 5
Genes: MEOX1, MIMS1, TCEA3, RSPO3, WNT16

## Frequency of consuming at least six units of alcohol 20416
Genes: CRHR1, ARL17B, ADH1B, SLC39A8, EIF4E, LRRC37A, WNT3

## Frequency of depressed mood in last 2 weeks 2050
Genes: CREB3L1, DCC, KIF2A, PHF2, FAM153CP, CELF4, TCF4

## Frequency of stair climbing in last 4 wks 943
Genes: SOWAHC, BDNF, ZNF292, KLC1, AS3MT

## Frequency of unenthusiasm/disinterest in last 2 weeks 2060
Genes: STAG1, DCC, TMEM161B, NCAM1, PRKD1, SGCZ, HS6ST2, ROBO2

## Frequency of unusual or psychotic experiences in past year 20467
Genes: TMEFF2, HINT1, SANBR, GSX1, KLHL4, MALRD1, BACH1

## Frequency of walking for pleasure in last 4 wks 971
Genes: KSR2, CLMN, GRIK2, GIP

## General hospital episode 41231 1
Genes: SKIDA1, MACROD2, SLC16A7, LRRC8E, SRSF6, ATP1B1

## General pain for 3+ months 2956
Genes: LINC03041, C6orf118, AGTR2, CBY1, CNTN5, CBLB

## Glasses/contacts for long-sightedness 6147 2
Genes: GJD2, ZCWPW2, SPSB2, OR52J3, LAMA2, CLEC16A

## Glasses/contacts for reading/near work 6147 3
Genes: MYO16, SHC2, RASEF, ZIC2, LIN7A, TEAD1, LRRC4C

## Hands-free device/speakerphone use with mobile phone 1130
Genes: BLK, GRIA1, MFHAS1, POU5F2, XKR6

## Hard cheese intake 102820
Genes: ABTB2, DNAJC1, UQCRFS1, MMAA

## Health satisfaction 4548
Genes: BMP2, NEGR1, DPYD, CDR2L

## Hearing aid user 3393
Genes: WRAP73, ARHGEF28, TMPRSS3, IGF1, EXOC6, NID2, SPTBN1

## Heart disease in mother 20110 1
Genes: IGF2R, INPP5A, BLTP3B, CDKN2B, LPA, ADAMTS7

## Heart disease in siblings 20111 1
Genes: CDKN2B, CUX1, LPA, GRIA4, LIPA

## Heart rate reached safety level during fitness test 6020 33
Genes: POFUT3, GAD1, PTCHD4, TMTC1

## Heavy DIY in last 4 wks 6164 5
Genes: BTC, CTNND1, DPYD, KCTD12

## Hip pain in last month 6159 6
Genes: NEGR1, KATNA1, TNRC18, DCDC1

## Home urban england/wales 20118 5
Genes: ABRA, MDFIC, PRR16, DDX52, ANKRD31, SSTR5

## Husband/wife/partner in household 6141 1
Genes: PPP1R14A, URI1, CCNE1, ARHGAP15

## ICD10 abnormalities of breathing R06
Genes: RGS3, WDR4, PKN2, PCDH19

## ICD10 angina pectoris I20
Genes: NUDT12, IGF2R, CDKN2B, USP24, NHS, LPA, AFF3

## ICD10 ankylosing spondylitis M45
Genes: BTNL2, MICA, LCORL, HLA-DRB1

## ICD10 calculus of kidney/ureter N20
Genes: DIAPH2, SLC10A7, RGS14, ALPL, PDILT, SKIC2, SLFN12L, GNAZ

## ICD10 cellulitis L03
Genes: TPH2, USP9X, SLC12A2, TRHDE

## ICD10 chron's disease K50
Genes: NOTCH4, C6orf47, HLA-DRA, TSBP1, NOD2

## ICD10 diseases of intestine K63
Genes: TFAP2C, KLHL15, LAMA5, ATM

## ICD10 dorsalgia M54
Genes: ACTR3, SLC34A2, PCDH9, RPRD1B

## ICD10 female genital prolapse N81
Genes: DPP10, SALL1, RPS6KA1, FAT4, SBF2, GDF7, TBX5, WNT4

## ICD10 fitting and adjustment of other devices Z46
Genes: ARNT2, ARHGAP42, LUZP2

## ICD10 fracture of forearm S52
Genes: IDUA, USP34, PDGFD, RSPO3, FAM181B, WNT16

## ICD10 gastric ulcer K25
Genes: KIF16B, IFNGR2, RNF130, ARMH4

## ICD10 haemorrhoids I84
Genes: BRINP3, SURF6, HMGA2, GPC5, ADGRL3, LRRC4C, PTPRH

## ICD10 hordeolum/chalazion H00
Genes: DAO, MSH5, TAP2, NEMF

## ICD10 malignant neoplasm of bronchus/lung C34
Genes: FAM162B, LRIG3, CSMD1

## ICD10 malignant neoplasm of colon C18
Genes: SECISBP2, HNRNPA3, BMP15, POU5F1B


Collection: UK Biobank GWAS v1
